# FEZF2 (FEZ family zinc finger 2)

Organism: Homo sapiens
Source: ChEA3 tissue library, urinary
Content: genes co-expressed with the factor in samples of this tissue

Co-expressed genes (300):
REPS2, STUM, EGR3, GSG1L, NOVA2, ZFHX3, HOXC12, HMGB3, NKX2-3, HS3ST4, OAZ2, SP8, CLPS, CPA1, PNLIP, DISP2, CELA3A, CTRB2, CPA2, CTRB1, FOXB2, CXXC4, RP11-98J23.1, MUM1, RP5-1108M17.5,
FOXF2, PGAP1, CICP14, AMY2A, ELOA3P, SYCN, RP11-356I18.1, SMG1P1, JMJD7-PLA2G4B, ZNF354B, SMG1P4, CPB1, DNAAF9, AP000769.1, IKBKB, GP2, SZT2, ZIC5, OBSCN, POM121L6P, SMG1P3, DENND2D, VPS13D, ZNF638, EPPK1,
TYRO3P, SDHAP2, KRT19P2, SLC35E2A, MCF2L, INSYN2A, TRAPPC9, DOCK1, ZZEF1, RREB1, MROH1, CELA3B, KDM4B, TRERF1, UNC13C, RP11-8L18.3, DIP2C-AS1, CCSER1, TRAPPC12, SMG1P5, ARID1B, WDFY3, TBX3, GOLGA3, ANKRD30BL,
HYDIN2, RNF213, UTY, NADSYN1, RP11-345E19.2, PTCH2, RTEL1P1, ZNF808, TMEM63A, SMG1, FER1L4, RP11-17E4.1, PKD1P1, POLR2J2, TEP1, XAF1, ADGB, PLA2G1B, HERC1, CTD-2062A1.2, HSD17B2, PLCB1, RP5-979D14.1, TBC1D3B, SPTBN5,
PRKY, TANC1, GS1-124K5.2, SCGB2B3P, FRY, USP31, LRBA, SMAD6, KMT2C, TIGD1, SYNE1, PNLIPRP2, SERINC5, RP11-507K12.1, SIRAL2, ZFYVE26, ERVW-1, SPIDR, DNAH1, ECM1P1, RP11-974F13.5, TRAK1, RP11-208G20.3, CDC42EP3P1, WDR74,
SGPL1, SLC38A9, GLRX5, HSPE1P11, ZNF611, VPS13B, SPG11, TBX2, RP4-620E11.4, NBEAL2, CRACR2A, RAB11FIP1P1, ZNF442, PLEKHM1P1, BCAS3, KLHL29, LIMD1, UBR2, ANKMY1, TRIM38, ELOA2, NPAS2, PADI3, EEF1A1P3, EPG5,
PKHD1, KANK1, POU5F1P5, RPL9P16, PTK2, XRRA1, NFAT5, RP11-354B3.1, RPS3P7, EXOC7, VPS13C, ZNF846, RASGEF1C, FBXL17, RP11-1212A22.1, NDUFA3P2, SLC14A1, ARFGEF3, RP11-274B21.1, ZNF160, EFCAB3, PATJ, RNF113B, PSD4, BLTP1,
ATP8B1, SLC25A39P1, RP1-76C18.1, DOCK6, PKD1, RP11-38O23.3, TTI2, GSDMB, NF1, PTK6, RP11-848G14.5, LRP5L, RP1-95L4.2, ABCA6, ZNF69, GAPDHP42, CHD3, SACK1F, SHROOM2, RALGAPA2, MARCKSL1P1, CACNA1D, FNTA, ZNF320, SLX4IP,
MAST4, GUSBP9, RP11-216M21.1, ACTR3C, SCART1, STAT2, CDK13, NXPE2P1, ENPP7P12, ZNF407, LMBR1L, B4GALNT2, RP11-89C3.2, AGO4, SDR42E1, USP34, CRIPTOP5, RP11-49K24.9, FP325331.1, MCTP2, BRAF, LLNLF-18A12.1, ACOX3, RP11-705C15.2, HLA-DQA1,
ZNF440, KDM5D, TAS2R41, LONP2, IKZF2, DENND4C, NUMA1, DIS3L2, ACP6, TP53INP1, EMP2, SLC22A25, PPIP5K1, ZNF493, RPL18P10, MAPK10, AP3B2, TRIM4, ENGASE, ARFGEF1, ST8SIA1, ANKS1A, EHMT1, IQANK1, ANXA10,
ZNF91, ZNF471, ADAD1P2, RP11-32A1.2, SNX31, THSD4, DDX60L, ITPRIPL2, RP11-420A21.1, ACOXL, SHANK2, TRRAP, ZNF736, CHD6, ZNF552, RP11-188C12.2, ZNF586, RP11-177N22.2, APOL4, BTBD16, SLC35E2B, RP11-22C11.1, UBAP1L, POU5F2, RGPD5,
UBR4, AOPEP, FOSL2, PTPN13, ZNF562, MAML3, KATNIP, SHH, ZNF528, RP11-351O1.4, LARGE1, CYP19A1, KLC1, LCOR, NDUFS5P1, TSNARE1, MAPK9, RP11-379F4.1, NOTCH3, ZNF623, SNED1, FBXL4, GTF2I, ZNF439, LPP
